# PMC10337997-DataSheet 1.pdf-8-NFATC4 NFATC4

Organism: Homo sapiens
Source: Enrichr library Rummagene transcription factors
Set type: gene sets mined from supplementary tables of open-access papers
Resource: https://rummagene.com/

Genes (20):
ABL1, ADAMTS9, ATG3, CNIH1, COL3A1, EIF3E, EIF3H, ITPR3, JMJD1C, MMP2, MSRB3, MTDH, RAP1B, RAP1BL, REV3L, SEC63, SERINC1, TJP2, TMED10, TMOD3

Study: PMC10337997
